positive regulation of neuromuscular synaptic transmission (GO:1900075)
Homo sapiens, miEAA, GO Annotations indirect mature

microRNAs (8):
hsa-miR-1238-3p hsa-miR-1251-3p hsa-miR-31-3p hsa-miR-3158-3p hsa-miR-4446-3p hsa-miR-4705 hsa-miR-5088-5p hsa-miR-670-3p
